Organism: Gallus gallus
Source: Gene Ontology annotations
Aspect: biological process
Evidence codes: IEA electronic annotation

Genes annotated directly (1):
- THBS1 (thrombospondin 1): involved in, IEA

GO term: negative regulation of antigen processing and presentation of peptide or polysaccharide antigen via MHC class II
Any process that stops, prevents, or reduces the frequency, rate, or extent of antigen processing and presentation of antigen (peptide or polysaccharide) via MHC class II.
Identifier: GO:0002581
Synonyms: down regulation of antigen processing and presentation of peptide or polysaccharide antigen via MHC class II; down-regulation of antigen processing and presentation of peptide or polysaccharide antigen via MHC class II; downregulation of antigen processing and presentation of peptide or polysaccharide antigen via MHC class II; negative regulation of peptide or polysaccharide antigen processing and presentation via MHC class II
Parent terms: is a negative regulation of antigen processing and presentation; is a regulation of antigen processing and presentation of peptide or polysaccharide antigen via MHC class II
Regulates: negatively regulates antigen processing and presentation of peptide or polysaccharide antigen via MHC class II
